# alpha-1,6-mannosyltransferase activity

Organism: Rattus norvegicus
Source: Gene Ontology annotations
Aspect: molecular function
Evidence codes: IEA electronic annotation; ISO sequence orthology

Catalysis of the transfer of a mannose residue to an oligosaccharide, forming an alpha-(1->6) linkage.

Genes annotated directly (1):
- Pigv (phosphatidylinositol glycan anchor biosynthesis, class V): enables, IEA; ISO

Further genes annotated to more specific terms (2):
Alg12, Alg2

Identifier: GO:0000009
Synonyms: 1,6-alpha-mannosyltransferase activity
Parent terms: is a mannosyltransferase activity
Child terms with annotated genes: dol-P-Man:Man(7)GlcNAc(2)-PP-Dol alpha-1,6-mannosyltransferase activity (1); GDP-Man:Man(2)GlcNAc(2)-PP-Dol alpha-1,6-mannosyltransferase activity (1); dol-P-Man:Man(1)GlcN-acyl-PI alpha-1,6-mannosyltransferase activity (1)
